Compound: ALPELISIB
Species: Homo sapiens
Database: DGIdb

Targets (32):
- ARID1A (AT-rich interaction domain 1A): JAX-CKB
- BRAF (B-Raf proto-oncogene, serine/threonine kinase): CGI, CIViC, JAX-CKB
- CDK4 (cyclin dependent kinase 4): CIViC
- ERBB2 (erb-b2 receptor tyrosine kinase 2): FDA, PharmGKB
- ESR1 (estrogen receptor 1): FDA, PharmGKB
- ESR2 (estrogen receptor 2): PharmGKB
- FGFR1 (fibroblast growth factor receptor 1): JAX-CKB
- FGFR2 (fibroblast growth factor receptor 2): JAX-CKB
- FGFR3 (fibroblast growth factor receptor 3): JAX-CKB
- HRAS (HRas proto-oncogene, GTPase): JAX-CKB
- MAP2K1 (mitogen-activated protein kinase kinase 1): JAX-CKB
- MTOR (mechanistic target of rapamycin kinase): inhibitor; CancerCommons
- NRAS (NRAS proto-oncogene, GTPase): JAX-CKB
- PI4KA (phosphatidylinositol 4-kinase alpha): TTD
- PIK3C2A (phosphatidylinositol-4-phosphate 3-kinase catalytic subunit type 2 alpha): inhibitor; MyCancerGenome
- PIK3C2B (phosphatidylinositol-4-phosphate 3-kinase catalytic subunit type 2 beta): inhibitor; MyCancerGenome
- PIK3C2G (phosphatidylinositol-4-phosphate 3-kinase catalytic subunit type 2 gamma): inhibitor; MyCancerGenome
- PIK3C3 (phosphatidylinositol 3-kinase catalytic subunit type 3): inhibitor; MyCancerGenome
- PIK3CA (phosphatidylinositol-4,5-bisphosphate 3-kinase catalytic subunit alpha): inhibitor; CIViC, CancerCommons, ChEMBL, ClearityFoundationBiomarkers, ClearityFoundationClinicalTrial, FDA, GuideToPharmacology, JAX-CKB, MyCancerGenome, MyCancerGenomeClinicalTrial, OncoKB, PharmGKB, TTD
- PIK3CB (phosphatidylinositol-4,5-bisphosphate 3-kinase catalytic subunit beta): inhibitor; GuideToPharmacology, MyCancerGenome, MyCancerGenomeClinicalTrial
- PIK3CD (phosphatidylinositol-4,5-bisphosphate 3-kinase catalytic subunit delta): inhibitor; GuideToPharmacology, MyCancerGenome, MyCancerGenomeClinicalTrial
- PIK3CG (phosphatidylinositol-4,5-bisphosphate 3-kinase catalytic subunit gamma): inhibitor; GuideToPharmacology, MyCancerGenome, MyCancerGenomeClinicalTrial
- PIK3R1 (phosphoinositide-3-kinase regulatory subunit 1): inhibitor; ClearityFoundationBiomarkers, MyCancerGenome, MyCancerGenomeClinicalTrial
- PIK3R2 (phosphoinositide-3-kinase regulatory subunit 2): inhibitor; MyCancerGenome, MyCancerGenomeClinicalTrial
- PIK3R3 (phosphoinositide-3-kinase regulatory subunit 3): inhibitor; MyCancerGenome, MyCancerGenomeClinicalTrial
- PIK3R4 (phosphoinositide-3-kinase regulatory subunit 4): inhibitor; MyCancerGenome, MyCancerGenomeClinicalTrial
- PIK3R5 (phosphoinositide-3-kinase regulatory subunit 5): inhibitor; MyCancerGenome, MyCancerGenomeClinicalTrial
- PIK3R6 (phosphoinositide-3-kinase regulatory subunit 6): inhibitor; MyCancerGenome, MyCancerGenomeClinicalTrial
- PTEN (phosphatase and tensin homolog): CGI, CIViC, ClearityFoundationBiomarkers, JAX-CKB
- RB1 (RB transcriptional corepressor 1): CIViC
- SGK1 (serum/glucocorticoid regulated kinase 1): CIViC
- TP53 (tumor protein p53): JAX-CKB
